# positive regulation of protein-containing complex disassembly

Organism: Mus musculus
Source: Gene Ontology annotations
Aspect: biological process
Evidence codes: IEA electronic annotation; ISO sequence orthology

Any process that activates or increases the frequency, rate or extent of protein complex disassembly, the disaggregation of a protein complex into its constituent components.

Genes annotated directly (5):
- Bnip3 (BCL2/adenovirus E1B interacting protein 3): involved in, IEA; ISO
- Igf1r (insulin-like growth factor I receptor): involved in, ISO
- Insr (insulin receptor): involved in, ISO
- Oga (O-GlcNAcase): involved in, ISO
- Tnf (tumor necrosis factor): involved in, IEA; ISO

Further genes annotated to more specific terms (35):
Actn2 Adrb2 Aurkb Calcoco2 Carmil1 Carmil2 Cfl1 Cfl2 Clec16a Cracd Dstn F2rl1 Fyco1 Htr1a Igtp Irgm1 Irgm2 Jmjd4 Katnb1 Nes Pdxp Plek Ppp1ca Ppp1r10 Prr3
Sema5a Setx Smcr8 Spast Stmn2 Tom1 Trpv4 Vil1 Wdr1 Wnk1

Identifier: GO:0043243
Synonyms: up regulation of protein complex disassembly; up-regulation of protein complex disassembly; upregulation of protein complex disassembly
Parent terms: is a regulation of protein-containing complex disassembly; is a positive regulation of cellular component organization
Regulates: positively regulates protein-containing complex disassembly
Child terms with annotated genes: positive regulation of translational termination (1); positive regulation of termination of DNA-templated transcription (5); positive regulation of autophagosome maturation (9); positive regulation of protein depolymerization (20)
